# Duane-radial ray syndrome

Organism: Homo sapiens
Source: Rat Genome Database disease ontology annotations
Evidence codes: IAGP association of genotype and phenotype; ISO sequence orthology; ISS sequence or structural similarity

A syndrome characterized by upper limb anomalies, ocular anomalies, and, in some cases, renal anomalies and that has material basis in heterozygous mutation in the SALL4 gene on chromosome 20q13.

Genes annotated directly (1):
- SALL4 (spalt like transcription factor 4): IAGP from ClinVar; IAGP from OMIM; IAGP from ClinVar PMID:12395297; 13 more

Identifier: DOID:0060747
Synonyms: acro-renal-ocular syndrome; acrorenocular syndrome; DRRS; DR syndrome; Duane anomaly with radial abnormalities and deafness; Duane anomaly with radial ray abnormalities and deafness
Parent terms: is a autosomal dominant disease; is a syndrome; is a Eye Abnormalities
